Set: Decreased Effector Memory T-helper Cell Number MP:0013771
Species: Mus musculus
Database: Enrichr library MGI Mammalian Phenotype Level 4 2024
Set type: genes associated with a phenotype
Resource: http://www.informatics.jax.org/

Genes (13):
- Asb2 (ankyrin repeat and SOCS box-containing 2)
- Cd38 (CD38 antigen)
- Clock (clock circadian regulator)
- Duoxa2 (dual oxidase maturation factor 2)
- Fbxl3 (F-box and leucine-rich repeat protein 3)
- Flt3 (FMS-like tyrosine kinase 3)
- Hcar1 (hydrocarboxylic acid receptor 1)
- Klhl6 (kelch-like 6)
- Mir155 (microRNA 155)
- Psmb11 (proteasome (prosome, macropain) subunit, beta type, 11)
- Sik3 (SIK family kinase 3)
- Socs1 (suppressor of cytokine signaling 1)
- Trim9 (tripartite motif-containing 9)
